Organism: Homo sapiens
Source: GTRD 20.06 (part 1 of 6)
Method: at least one ChIP-seq meta-cluster of the factor in the promoter, -1000 to +100 bp from the transcription start site

Bound genes (17639):
A1BG-AS1, A2M, A2M-AS1, A2ML1, AAAS, AACS, AADAT, AAGAB, AAMDC, AAMP, AANAT, AARD, AARS2, AARSD1, AASDHPPT, AASS, AATBC, AATF, ABAT, ABCA11P, ABCA15P, ABCA17P, ABCA2, ABCA4, ABCA5,
ABCA6, ABCA7, ABCA9-AS1, ABCB1, ABCB10, ABCB4, ABCB6, ABCB8, ABCB9, ABCC1, ABCC10, ABCC11, ABCC12, ABCC13, ABCC3, ABCC4, ABCC5, ABCC8, ABCC9, ABCD1, ABCD3, ABCD4, ABCE1, ABCF1, ABCF2,
ABCG2, ABCG4, ABHD1, ABHD11, ABHD12, ABHD13, ABHD14A, ABHD14A-ACY1, ABHD14B, ABHD15, ABHD16A, ABHD17A, ABHD17C, ABHD18, ABHD2, ABHD3, ABHD5, ABHD6, ABHD8, ABI1, ABI2, ABI3, ABI3BP, ABITRAM, ABL1,
ABL2, ABLIM1, ABLIM2, ABLIM3, ABR, ABRACL, ABRAXAS1, ABT1, ABTB1, ABTB2, ABTB3, AC000068.2, AC000403.1, AC001226.1, AC002056.2, AC002094.4, AC002310.2, AC002310.4, AC002347.1, AC002368.1, AC002401.3, AC002456.1, AC002470.1, AC002550.2, AC003035.2,
AC003043.1, AC003092.1, AC003101.2, AC003102.1, AC003965.2, AC003991.1, AC004023.1, AC004080.1, AC004156.1, AC004233.2, AC004233.3, AC004241.4, AC004253.2, AC004522.3, AC004528.1, AC004754.1, AC004771.3, AC004771.4, AC004801.3, AC004803.1, AC004817.3, AC004825.2, AC004830.2, AC004837.2, AC004839.2,
AC004854.2, AC004882.2, AC004895.1, AC004908.2, AC005013.1, AC005096.1, AC005225.2, AC005229.4, AC005253.1, AC005256.1, AC005280.1, AC005288.1, AC005332.1, AC005332.4, AC005342.1, AC005381.1, AC005387.2, AC005486.1, AC005519.1, AC005520.5, AC005523.2, AC005537.1, AC005586.2, AC005597.1, AC005606.2,
AC005625.1, AC005692.2, AC005696.1, AC005726.1, AC005759.1, AC005779.2, AC005785.1, AC005786.2, AC005837.4, AC005920.1, AC005954.2, AC006026.3, AC006058.3, AC006116.5, AC006116.9, AC006238.1, AC006299.1, AC006357.1, AC006441.3, AC006449.1, AC006449.6, AC006483.2, AC006504.7, AC006947.1, AC006960.2,
AC006967.2, AC007014.1, AC007029.1, AC007220.1, AC007375.3, AC007389.5, AC007405.3, AC007406.5, AC007563.2, AC007639.1, AC007663.3, AC007686.3, AC007780.1, AC007834.1, AC007849.1, AC007881.3, AC007950.2, AC007952.6, AC008035.1, AC008060.2, AC008060.4, AC008115.1, AC008115.3, AC008164.1, AC008406.3,
AC008443.4, AC008494.3, AC008567.2, AC008569.1, AC008572.1, AC008608.2, AC008622.2, AC008641.1, AC008667.3, AC008667.4, AC008686.1, AC008734.2, AC008735.2, AC008735.4, AC008736.2, AC008737.3, AC008738.1, AC008738.2, AC008743.1, AC008763.1, AC008764.7, AC008808.2, AC008897.2, AC009041.1, AC009041.4,
AC009061.1, AC009065.3, AC009086.2, AC009093.4, AC009097.4, AC009108.2, AC009126.1, AC009127.1, AC009133.2, AC009133.4, AC009148.1, AC009159.1, AC009163.6, AC009163.7, AC009269.5, AC009292.2, AC009309.1, AC009403.2, AC009495.3, AC009511.2, AC009560.1, AC009570.1, AC009803.3, AC009812.1, AC009831.1,
AC009961.1, AC010198.1, AC010201.1, AC010201.2, AC010205.1, AC010223.1, AC010271.2, AC010280.1, AC010300.1, AC010319.3, AC010327.5, AC010336.1, AC010336.3, AC010422.2, AC010487.3, AC010504.1, AC010542.4, AC010654.1, AC010735.2, AC010761.1, AC010761.2, AC010761.6, AC010768.2, AC010907.2, AC010913.1,
AC010969.1, AC010980.1, AC010997.3, AC010997.5, AC011374.1, AC011389.2, AC011442.1, AC011445.1, AC011445.2, AC011450.1, AC011462.4, AC011466.1, AC011468.5, AC011474.2, AC011479.3, AC011495.3, AC011498.1, AC011500.3, AC011509.2, AC011511.3, AC011603.3, AC011731.1, AC011815.1, AC012150.1, AC012254.3,
AC012307.1, AC012313.7, AC012409.1, AC012456.1, AC012508.1, AC012508.2, AC012564.1, AC012615.1, AC012615.4, AC012615.5, AC013356.4, AC013394.1, AC013565.3, AC013731.1, AC015660.2, AC015660.3, AC015795.1, AC015802.4, AC015813.4, AC015819.1, AC015849.2, AC015871.4, AC015912.3, AC016027.1, AC016257.1,
AC016383.1, AC016586.1, AC016700.3, AC016735.1, AC016738.1, AC016773.1, AC016877.3, AC017048.2, AC017083.1, AC017100.1, AC018358.1, AC018521.4, AC018521.7, AC018552.3, AC018553.2, AC018558.1, AC018653.1, AC018653.3, AC018730.1, AC018761.4, AC018926.2, AC019131.1, AC019209.1, AC019211.1, AC019254.1,
AC019254.2, AC019257.2, AC019349.1, AC020558.1, AC020611.2, AC020656.1, AC020658.5, AC020659.2, AC020765.2, AC020891.1, AC020905.1, AC020908.1, AC020910.5, AC020922.4, AC020934.2, AC020978.4, AC020980.1, AC021016.3, AC021188.1, AC021549.1, AC021678.2, AC021739.5, AC022001.2, AC022007.1, AC022034.4,
AC022079.2, AC022098.2, AC022098.4, AC022113.1, AC022146.2, AC022154.1, AC022167.2, AC022182.1, AC022182.2, AC022364.1, AC022367.1, AC022447.2, AC022509.3, AC022537.1, AC022558.2, AC022613.2, AC022706.1, AC022726.2, AC022916.1, AC023347.1, AC023389.1, AC023421.2, AC023509.3, AC023790.2, AC023794.6,
AC023830.3, AC024267.3, AC024267.6, AC024575.1, AC024581.1, AC024592.1, AC024884.2, AC025031.4, AC025165.5, AC025259.1, AC025262.1, AC025271.4, AC025287.2, AC025752.1, AC025766.1, AC026124.2, AC026191.1, AC026202.2, AC026202.3, AC026458.2, AC026471.1, AC026471.4, AC026583.1, AC026691.1, AC026726.1,
AC026740.1, AC026780.1, AC026803.1, AC026803.2, AC026954.3, AC027031.2, AC027277.2, AC027287.2, AC027307.1, AC027307.3, AC027449.1, AC027644.3, AC027682.3, AC027682.6, AC027801.1, AC027801.3, AC034102.6, AC034245.1, AC040914.1, AC040934.1, AC044849.1, AC048341.2, AC048387.1, AC051619.6, AC051619.8,
AC051649.1, AC053503.4, AC053503.5, AC055811.1, AC060234.1, AC061961.1, AC061975.4, AC064801.1, AC064836.3, AC067750.1, AC067751.1, AC067817.1, AC067930.1, AC068025.1, AC068205.1, AC068389.2, AC068418.1, AC068580.1, AC068700.1, AC068724.1, AC068790.4, AC068790.6, AC068831.6, AC069148.1, AC069185.1,
AC069213.1, AC069234.1, AC073046.1, AC073050.1, AC073176.1, AC073263.2, AC073314.1, AC073508.3, AC073517.1, AC073655.1, AC073842.2, AC073957.1, AC073957.2, AC074011.1, AC074032.1, AC074194.1, AC074212.1, AC078802.1, AC078846.1, AC078850.2, AC078880.4, AC078883.2, AC078909.1, AC078929.1, AC079031.2,
AC079174.1, AC079305.1, AC079305.3, AC079313.2, AC079336.1, AC079385.2, AC079414.3, AC079447.1, AC079610.1, AC079790.1, AC079834.2, AC080013.5, AC080075.1, AC080188.1, AC083843.2, AC083880.1, AC084018.1, AC084018.2, AC084082.1, AC084125.1, AC084211.1, AC084398.2, AC084809.1, AC084871.1, AC087164.1,
AC087239.1, AC087257.1, AC087280.2, AC087289.2, AC087289.5, AC087623.2, AC087752.3, AC090115.1, AC090360.1, AC090527.3, AC090559.2, AC090607.5, AC090617.3, AC090630.1, AC090826.2, AC090844.2, AC090952.2, AC090957.1, AC091045.1, AC091133.3, AC091167.5, AC091212.1, AC091271.1, AC091564.6, AC091917.1,
AC091965.1, AC092067.1, AC092068.2, AC092117.1, AC092118.2, AC092119.2, AC092119.3, AC092143.2, AC092162.2, AC092295.1, AC092468.1, AC092675.2, AC092718.4, AC092720.1, AC092807.3, AC092941.2, AC092944.1, AC093074.1, AC093249.2, AC093503.1, AC093510.2, AC093512.1, AC093520.1, AC093591.2, AC093627.3,
AC093627.7, AC093677.2, AC093732.1, AC093904.1, AC093904.4, AC096536.2, AC096649.1, AC096920.1, AC097358.2, AC097639.1, AC098614.1, AC098850.2, AC098934.4, AC099343.2, AC099524.1, AC099684.3, AC099811.5, AC100778.1, AC100791.1, AC100791.2, AC100791.3, AC100793.2, AC100810.3, AC100830.2, AC100835.1,
AC103564.1, AC103681.2, AC103724.3, AC103858.2, AC103952.1, AC104116.1, AC104123.1, AC104187.1, AC104417.2, AC104506.1, AC104534.1, AC104564.2, AC104564.3, AC104564.4, AC104564.5, AC104758.2, AC104785.1, AC104794.2, AC104836.1, AC104985.1, AC104985.2, AC105020.6, AC105105.1, AC105137.2, AC105206.1,
AC105265.3, AC105275.1, AC105345.1, AC105393.1, AC105935.1, AC106028.2, AC106028.5, AC106739.1, AC106795.3, AC106795.5, AC106820.4, AC106874.1, AC106886.3, AC107294.3, AC107373.2, AC107980.1, AC108102.1, AC108134.2, AC108142.1, AC108448.1, AC109597.2, AC110285.2, AC110285.4, AC110285.5, AC110285.6,
AC110769.2, AC111152.2, AC112220.2, AC112236.2, AC112484.1, AC112721.2, AC112907.3, AC113189.1, AC113346.1, AC113391.2, AC113398.2, AC114271.1, AC114489.1, AC114803.1, AC114956.1, AC114956.3, AC116021.1, AC116036.2, AC116351.2, AC116456.1, AC117394.2, AC117498.1, AC118553.1, AC118755.2, AC120024.1,
AC120498.9, AC121757.1, AC121761.2, AC122719.2, AC123768.2, AC124067.1, AC124067.2, AC124067.4, AC124784.1, AC124798.1, AC124944.1, AC125494.1, AC125603.3, AC125613.1, AC126118.1, AC126696.1, AC126755.3, AC126763.1, AC127002.2, AC127024.2, AC127024.3, AC127029.2, AC127496.4, AC127496.6, AC128687.2,
AC128709.1, AC130343.2, AC130456.1, AC131009.2, AC131212.1, AC131235.3, AC132872.1, AC132872.2, AC133065.1, AC133550.3, AC133919.2, AC134043.2, AC134312.3, AC134312.4, AC134349.1, AC134508.1, AC134772.1, AC135048.3, AC135050.5, AC135178.4, AC135782.3, AC137579.2, AC137590.2, AC137630.3, AC137834.2,
AC138028.5, AC138028.6, AC138393.3, AC138466.1, AC138932.2, AC138932.5, AC139149.1, AC139493.2, AC139795.2, AC142472.1, AC144836.1, AC145124.1, AC145207.2, AC145285.3, AC145285.6, AC147067.1, AC148477.2, AC211433.2, AC231533.1, AC232271.1, AC233280.1, AC233701.1, AC233992.1, AC233992.3, AC242426.2,
AC242426.3, AC242842.1, AC243547.2, AC243571.2, AC243585.2, AC243654.3, AC243830.2, AC243967.3, AC245014.3, AC245041.2, AC245052.1, AC245140.2, AC245884.1, AC246787.2, AC254629.1, AC254633.1, ACAA1, ACAA2, ACACA, ACACB, ACAD10, ACAD11, ACAD8, ACAD9, ACADM,
ACADS, ACADSB, ACADVL, ACAN, ACAP1, ACAP2, ACAP3, ACAT1, ACAT2, ACBD3, ACBD4, ACBD5, ACBD7, ACCS, ACD, ACE, ACER2, ACER3, ACHE, ACIN1, ACKR2, ACKR3, ACLY, ACO1, ACO2,
ACOT11, ACOT13, ACOT7, ACOT8, ACOT9, ACOX1, ACOX2, ACOX3, ACOXL, ACP1, ACP2, ACP5, ACP6, ACP7, ACR, ACSBG1, ACSBG2, ACSF2, ACSF3, ACSL1, ACSL3, ACSL4, ACSL6, ACSM1, ACSM5,
ACSS1, ACSS2, ACSS3, ACTA2, ACTA2-AS1, ACTB, ACTE1P, ACTG1, ACTG1P16, ACTG1P25, ACTL6A, ACTL6B, ACTL8, ACTMAP, ACTN1, ACTN1-DT, ACTN2, ACTN3, ACTN4, ACTR10, ACTR1B, ACTR2, ACTR3, ACTR3C, ACTR5,
ACTR6, ACTR8, ACVR1, ACVR1B, ACVR1C, ACVR2A, ACVR2B, ACVR2B-AS1, ACVRL1, ACY1, ACY3, ACYP1, ACYP2, AD000671.3, AD001527.1, ADA, ADA2, ADAD2, ADAM10, ADAM11, ADAM15, ADAM17, ADAM19, ADAM22, ADAM23,
ADAM29, ADAM8, ADAM9, ADAMTS1, ADAMTS10, ADAMTS13, ADAMTS14, ADAMTS15, ADAMTS16, ADAMTS16-DT, ADAMTS17, ADAMTS18, ADAMTS19, ADAMTS2, ADAMTS20, ADAMTS3, ADAMTS4, ADAMTS5, ADAMTS6, ADAMTS7, ADAMTS7P4, ADAMTS9, ADAMTS9-AS2, ADAMTSL1, ADAMTSL3,
ADAMTSL4, ADAMTSL5, ADAP1, ADAP2, ADAR, ADARB1, ADAT1, ADAT2, ADAT3, ADCK1, ADCK2, ADCK5, ADCY1, ADCY2, ADCY3, ADCY4, ADCY5, ADCY6, ADCY6-DT, ADCY7, ADCY9, ADCYAP1, ADCYAP1R1, ADD1, ADD2,
ADD3, ADD3-AS1, ADGB, ADGB-DT, ADGRA1, ADGRA2, ADGRA3, ADGRB1, ADGRB2, ADGRB3, ADGRD2, ADGRE5, ADGRF3, ADGRG1, ADGRG2, ADGRG3, ADGRG6, ADGRL1, ADGRL1-AS1, ADGRL3, ADGRV1, ADHFE1, ADI1, ADIPOR1, ADIPOR2,
ADIRF, ADISSP, ADK, ADNP, ADNP-AS1, ADNP2, ADO, ADORA1, ADORA2A, ADORA2B, ADPGK, ADPRHL1, ADPRM, ADPRS, ADRA1B, ADRA1D, ADRA2A, ADRA2B, ADRA2C, ADRB1, ADRM1, ADSL, ADSS1, ADSS2, ADTRP,
AEBP2, AEN, AF001550.1, AF067845.5, AF106564.1, AF111167.1, AF111169.2, AF129075.2, AF129408.1, AF213884.3, AF279873.3, AFAP1, AFAP1L1, AFAP1L2, AFDN, AFF1, AFF2, AFF3, AFF4, AFF4-DT, AFG1L, AFG2A, AFG2B, AFG3L2, AFMID,
AFTPH, AGA, AGAP1, AGAP2, AGAP2-AS1, AGAP3, AGBL1, AGBL3, AGBL4, AGBL5, AGBL5-AS1, AGER, AGFG2, AGGF1, AGK, AGK-DT, AGL, AGO1, AGO2, AGO3, AGPAT1, AGPAT2, AGPAT3, AGPAT4, AGPAT5,
AGPS, AGPS-DT, AGR2, AGRN, AGTPBP1, AGTRAP, AGXT, AHCTF1, AHCYL1, AHCYL2, AHCYP7, AHDC1, AHI1, AHI1-DT, AHNAK, AHNAK2, AHRR, AHSA1, AIDA, AIF1, AIF1L, AIFM1, AIFM3, AIG1, AIMP1,
AIMP2, AIP, AIRIM, AJUBA, AK1, AK2, AK3, AK4, AK5, AK6, AK7, AK8, AK9, AKAIN1, AKAP1, AKAP1-DT, AKAP10, AKAP11, AKAP12, AKAP13, AKAP17A, AKAP19, AKAP2, AKAP7, AKAP8,
AKAP8L, AKAP9, AKIRIN1, AKIRIN2, AKNA, AKR1A1, AKR1B1, AKR1D1, AKR7A2, AKT1, AKT1S1, AKT2, AKT3, AKTIP, AL008635.1, AL008638.3, AL008718.2, AL008719.1, AL008721.2, AL008726.1, AL009050.1, AL020996.1, AL020997.2, AL021578.1, AL021707.8,
AL021878.2, AL022157.1, AL022313.2, AL022322.1, AL022328.1, AL022724.2, AL023693.1, AL023803.3, AL023806.1, AL023881.1, AL031186.1, AL031275.1, AL031432.3, AL031587.2, AL031665.2, AL031670.1, AL031710.2, AL031714.1, AL031773.1, AL031848.2, AL033528.2, AL034548.1, AL035404.2, AL035691.1, AL035701.1,
AL049597.2, AL049648.1, AL049651.2, AL049780.2, AL049796.1, AL049840.5, AL049874.3, AL050343.2, AL050403.2, AL080276.2, AL096814.1, AL096828.1, AL096828.2, AL096869.3, AL109614.1, AL109811.4, AL109945.1, AL117190.2, AL117332.1, AL117335.1, AL118558.3, AL121578.3, AL121761.1, AL121796.1, AL121906.1,
AL121929.1, AL121944.1, AL121970.1, AL121985.1, AL121992.2, AL122035.2, AL122125.1, AL132712.2, AL132857.1, AL133215.1, AL133215.3, AL133346.1, AL133387.1, AL133396.2, AL133467.2, AL133551.1, AL135818.1, AL135905.1, AL135960.1, AL136131.3, AL136172.1, AL136301.1, AL136309.4, AL137009.1, AL137024.1,
AL137027.1, AL137060.3, AL137078.1, AL137224.1, AL137802.2, AL137856.1, AL138762.1, AL138767.1, AL138831.1, AL138831.2, AL138895.1, AL138966.2, AL138995.1, AL139035.1, AL139099.4, AL139161.1, AL139246.1, AL139246.5, AL139286.2, AL139287.1, AL139288.1, AL139384.2, AL139412.1, AL139420.2, AL139424.1,
AL157400.5, AL157813.1, AL158055.1, AL158151.3, AL158152.2, AL158211.3, AL158801.3, AL158817.1, AL158835.2, AL160006.1, AL160271.2, AL160291.1, AL160313.1, AL160411.1, AL161640.1, AL161729.1, AL161729.2, AL161756.1, AL161772.1, AL161785.3, AL161937.1, AL162231.2, AL162258.2, AL162386.2, AL162391.1,
AL162412.1, AL162713.1, AL352984.1, AL353052.2, AL353622.2, AL353708.1, AL353708.3, AL353771.1, AL353801.3, AL353803.4, AL354811.1, AL354824.1, AL354861.3, AL354892.1, AL354919.1, AL354919.2, AL355001.2, AL355297.3, AL355472.2, AL355482.1, AL355490.2, AL355803.1, AL355994.3, AL356310.1, AL356441.1,
AL356488.2, AL356489.2, AL356580.1, AL356752.1, AL356859.1, AL357033.3, AL357078.1, AL357140.2, AL357314.1, AL357514.1, AL357673.2, AL358215.2, AL358472.4, AL358473.1, AL358613.2, AL358790.1, AL359258.2, AL359317.1, AL359397.1, AL359710.1, AL359711.2, AL359764.1, AL359915.1, AL359921.2, AL360181.2,
AL360182.2, AL360268.1, AL365181.4, AL365295.1, AL365436.2, AL390719.2, AL390778.2, AL390816.2, AL390866.1, AL391069.3, AL391335.1, AL391421.1, AL392046.1, AL392089.1, AL442128.2, AL445248.1, AL445471.2, AL445531.1, AL445685.1, AL449266.1, AL449423.1, AL450267.1, AL450344.1, AL450344.3, AL450468.2,
AL450992.1, AL451048.1, AL451085.1, AL512274.1, AL512288.1, AL512306.3, AL512380.2, AL512598.1, AL512604.3, AL512625.2, AL512770.1, AL513211.1, AL513320.1, AL583722.2, AL583722.3, AL589739.1, AL590302.2, AL590408.1, AL590438.1, AL590644.1, AL590666.3, AL590705.1, AL590714.1, AL590787.1, AL591222.1,
AL591686.1, AL591845.1, AL591926.5, AL592071.1, AL592078.1, AL592166.1, AL592494.2, AL596087.3, AL596094.1, AL596244.1, AL627171.1, AL627230.5, AL645608.1, AL645608.2, AL645608.7, AL645924.1, AL645939.4, AL645941.1, AL662791.1, AL662844.4, AL662884.1, AL663074.1, AL683807.2, AL691403.2, AL731577.2,
AL732314.6, AL844908.2, ALAD, ALAS1, ALCAM, ALDH16A1, ALDH18A1, ALDH1A1, ALDH1A2, ALDH1A3, ALDH1B1, ALDH1L1, ALDH2, ALDH3A1, ALDH3A2, ALDH3B1, ALDH3B2, ALDH5A1, ALDH6A1, ALDH7A1, ALDH9A1, ALDOA, ALDOC, ALG1, ALG10B,
ALG11, ALG12, ALG13, ALG14, ALG1L1P, ALG2, ALG3, ALG5, ALG6, ALG8, ALG9, ALK, ALKBH4, ALKBH5, ALKBH6, ALKBH7, ALKBH8, ALMS1, ALOX12P2, ALOX15, ALOX5, ALPL, ALS2, ALS2CL, ALX1,
ALX4, ALYREF, AMACR, AMBRA1, AMD1, AMDHD1, AMDHD2, AMER1, AMER3, AMFR, AMH, AMHR2, AMIGO2, AMMECR1, AMMECR1L, AMN1, AMN1-AS1, AMOT, AMOTL1, AMOTL2, AMPD2, AMPD3, AMPH, AMZ1, AMZ2,
AMZ2P1, ANAPC10, ANAPC11, ANAPC13, ANAPC15, ANAPC16, ANAPC2, ANAPC4, ANAPC5, ANG, ANGEL1, ANGEL2, ANGPTL1, ANGPTL2, ANGPTL4, ANGPTL6, ANK1, ANK2, ANK3, ANKDD1A, ANKEF1, ANKFN1, ANKFY1, ANKH, ANKIB1,
ANKK1, ANKLE2, ANKMY1, ANKMY2, ANKRA2, ANKRD10, ANKRD11, ANKRD12, ANKRD13A, ANKRD13B, ANKRD13C, ANKRD13C-DT, ANKRD13D, ANKRD16, ANKRD17, ANKRD18B, ANKRD19P, ANKRD20A5P, ANKRD23, ANKRD24, ANKRD27, ANKRD28, ANKRD29, ANKRD31, ANKRD33B,
ANKRD34B, ANKRD36, ANKRD36B, ANKRD36BP2, ANKRD36C, ANKRD37, ANKRD39, ANKRD40, ANKRD42, ANKRD42-DT, ANKRD44, ANKRD46, ANKRD49, ANKRD50, ANKRD52, ANKRD54, ANKRD6, ANKRD63, ANKRD7, ANKRD9, ANKS1A, ANKS1B, ANKS3, ANKS6, ANKZF1,
ANLN, ANO1, ANO10, ANO2, ANO3, ANO4, ANO6, ANO7, ANO8, ANO9, ANOS1, ANP32A, ANP32B, ANP32E, ANPEP, ANTKMT, ANTXR1, ANTXR2, ANXA11, ANXA2R-AS1, ANXA3, ANXA4, ANXA5, ANXA6, ANXA7,
ANXA9, AOAH, AOPEP, AOX1, AP000347.2, AP000432.1, AP000640.1, AP000692.2, AP000721.2, AP000769.2, AP000781.1, AP000821.1, AP000879.2, AP000892.1, AP000894.3, AP000911.1, AP000936.1, AP000997.3, AP001007.2, AP001062.2, AP001107.2, AP001107.3, AP001160.2, AP001160.3, AP001178.1,
AP001267.1, AP001267.2, AP001269.4, AP001360.1, AP001363.2, AP001412.1, AP001437.1, AP001453.1, AP001599.1, AP001626.1, AP001893.3, AP001970.1, AP002383.2, AP002433.1, AP002478.2, AP002807.1, AP003068.1, AP003068.3, AP003071.4, AP003119.1, AP003119.3, AP003174.1, AP003396.3, AP003419.3, AP003550.1,
AP003555.2, AP003559.1, AP003680.1, AP003717.1, AP004609.1, AP004609.3, AP005203.1, AP005264.1, AP005329.3, AP005432.2, AP005482.2, AP006287.2, AP006621.1, AP006623.1, AP1AR, AP1B1, AP1B1P2, AP1G1, AP1G2, AP1M1, AP1M2, AP1S1, AP1S2, AP1S3, AP2A1,
AP2A2, AP2B1, AP2M1, AP2S1, AP3B1, AP3B2, AP3D1, AP3M1, AP3M2, AP3S1, AP3S2, AP4B1, AP4E1, AP4M1, AP4S1, AP5B1, AP5M1, AP5S1, APAF1, APBA1, APBA2, APBA3, APBB1, APBB2, APC,
APC2, APCDD1, APEH, APEX1, APEX2, APH1A, APH1B, API5, APIP, APLF, APLP1, APLP2, APMAP, APOA1, APOBEC3B, APOBEC3C, APOBEC3D, APOBEC3F, APOBEC3G, APOBEC3H, APOC1, APOC1P1, APOC4, APOD, APOE,
APOL2, APOL3, APOL4, APOLD1, APOLTP, APOM, APOO, APOOL, APP, APP-DT, APPBP2, APPL1, APPL2, APRT, APTR, APTX, AQP1, AQP11, AQP3, AQP4-AS1, AQP6, AQP7, AR, ARAF, ARAP1,
ARAP2, ARAP2-AS1, ARAP3, ARB2A, ARC, AREG, ARF1, ARF3, ARF4, ARF5, ARF6, ARFGAP1, ARFGAP2, ARFGAP3, ARFGEF1, ARFGEF1-DT, ARFGEF2, ARFIP1, ARFRP1, ARG2, ARGLU1, ARHGAP1, ARHGAP10, ARHGAP11B-DT, ARHGAP12,
ARHGAP17, ARHGAP19, ARHGAP19-SLIT1, ARHGAP20, ARHGAP21, ARHGAP22, ARHGAP23, ARHGAP24, ARHGAP25, ARHGAP26, ARHGAP27, ARHGAP28, ARHGAP29, ARHGAP29-AS1, ARHGAP31, ARHGAP31-AS1, ARHGAP32, ARHGAP33, ARHGAP35, ARHGAP39, ARHGAP4, ARHGAP40, ARHGAP42-AS1, ARHGAP44, ARHGAP45,
ARHGAP5, ARHGAP6, ARHGAP8, ARHGAP9, ARHGDIA, ARHGDIG, ARHGEF1, ARHGEF10, ARHGEF10L, ARHGEF11, ARHGEF12, ARHGEF16, ARHGEF17, ARHGEF17-AS1, ARHGEF18, ARHGEF19, ARHGEF2, ARHGEF2-AS1, ARHGEF2-AS2, ARHGEF25, ARHGEF26, ARHGEF26-AS1, ARHGEF28, ARHGEF3, ARHGEF37,
ARHGEF39, ARHGEF4, ARHGEF4-AS1, ARHGEF6, ARHGEF7, ARHGEF7-AS2, ARHGEF9, ARID1A, ARID1B, ARID2, ARID3A, ARID3B, ARID3C, ARID4A, ARID4B, ARID5A, ARID5B, ARIH2, ARIH2OS, ARK2C, ARK2N, ARL1, ARL10, ARL13B, ARL14EP,
ARL14EPL, ARL15, ARL16, ARL2, ARL2-SNX15, ARL3, ARL4A, ARL4C, ARL4D, ARL5A, ARL5AP3, ARL5B, ARL6IP1, ARL6IP4, ARL6IP5, ARL6IP6, ARL8A, ARL8B, ARMC10, ARMC2, ARMC3, ARMC5, ARMC6, ARMC7, ARMC8,
ARMC9, ARMCX2, ARMCX3, ARMCX5, ARMCX5-GPRASP2, ARMCX6, ARMH1, ARMH3, ARMH4, ARNT, ARNT2, ARNT2-AS3, ARNT2-DT, ARPC1A, ARPC1B, ARPC2, ARPC3, ARPC4, ARPC4-TTLL3, ARPC5, ARPC5L, ARPIN, ARPIN-AP3S2, ARPP19, ARPP21,
ARRB1, ARRB2, ARRDC1, ARRDC1-AS1, ARRDC2, ARRDC3, ARRDC3-AS1, ARRDC4, ARSG, ARSK, ART1, ART5, ARTN, ARV1, ARVCF, AS3MT, ASAH1, ASAH2B, ASAP1, ASAP2, ASAP3, ASB1, ASB16-AS1, ASB2, ASB6,
ASB7, ASB8, ASCC1, ASCC2, ASCC3, ASF1A, ASF1B, ASGR1, ASH1L, ASH2L, ASIC1, ASIC2, ASIC4, ASIP, ASL, ASNS, ASPDH, ASPG, ASPH, ASPHD1, ASPM, ASPNAT, ASPSCR1, ASS1, ASTE1,
ASTL, ASTN1, ASTN2, ASXL1, ASXL2, ASXL3, ATAD1, ATAD2, ATAD2B, ATAD3A, ATAD3B, ATAD5, ATE1, ATF1, ATF2, ATF3, ATF4, ATF5, ATF6-DT, ATF6B, ATF7, ATF7-NPFF, ATF7IP, ATF7IP2, ATG10,
ATG101, ATG12, ATG13, ATG16L1, ATG16L2, ATG2A, ATG2B, ATG3, ATG4A, ATG4B, ATG4C, ATG5, ATG7, ATG9A, ATG9B, ATIC, ATL1, ATL2, ATM, ATMIN, ATN1, ATOH7, ATOH8, ATOSA, ATOSB,
ATOX1, ATP10A, ATP10D, ATP11A, ATP11C, ATP12A, ATP13A1, ATP13A2, ATP13A3, ATP1A1, ATP1A1-AS1, ATP1A3, ATP1B1, ATP1B2, ATP1B3, ATP1B4, ATP23, ATP2A1, ATP2A1-AS1, ATP2A2, ATP2A3, ATP2B1, ATP2B1-AS1, ATP2B2, ATP2B2-IT1,
ATP2B3, ATP2B4, ATP2C1, ATP4A, ATP5F1A, ATP5F1B, ATP5F1C, ATP5F1D, ATP5F1E, ATP5IF1, ATP5MC1, ATP5MC2, ATP5MC3, ATP5ME, ATP5MF, ATP5MF-PTCD1, ATP5MG, ATP5MJ, ATP5MK, ATP5PB, ATP5PD, ATP5PF, ATP5PO, ATP6AP1, ATP6AP1-DT,
ATP6AP2, ATP6V0A1, ATP6V0A2, ATP6V0B, ATP6V0C, ATP6V0D1, ATP6V0D1-DT, ATP6V0E1, ATP6V0E2, ATP6V0E2-AS1, ATP6V1A, ATP6V1B1, ATP6V1B1-AS1, ATP6V1B2, ATP6V1C1, ATP6V1C2, ATP6V1D, ATP6V1E1, ATP6V1E2, ATP6V1F, ATP6V1FP1, ATP6V1G1, ATP6V1G2, ATP6V1G2-DDX39B, ATP6V1H,
ATP7A, ATP7B, ATP8A1, ATP8A2, ATP8B1, ATP8B2, ATP8B3, ATP9A, ATP9B, ATPAF1, ATPAF2, ATPSCKMT, ATR, ATRAID, ATRN, ATRNL1, ATXN1, ATXN10, ATXN1L, ATXN2, ATXN2L, ATXN3, ATXN7, ATXN7L1, ATXN7L2,
ATXN7L3, ATXN7L3-AS1, AUH, AUNIP, AUP1, AURKA, AURKAIP1, AURKB, AUTS2, AVEN, AVIL, AVL9, AVPI1, AVPR1A, AVPR1B, AVPR1B-DT, AVPR2, AWAT2, AXDND1, AXIN1, AXIN2, AXL, AZGP1P2, AZI2, AZIN1,
AZIN2, AZU1P1, B2M, B3GALNT1, B3GALNT2, B3GALT5, B3GALT5-AS1, B3GALT6, B3GALT9, B3GAT1, B3GAT1-DT, B3GAT2, B3GAT3, B3GLCT, B3GNT2, B3GNT3, B3GNT4, B3GNT5, B3GNT8, B4GALNT1, B4GALNT3, B4GALT1, B4GALT2, B4GALT3, B4GALT4,
B4GALT5, B4GALT6, B4GALT7, B4GAT1, B4GAT1-DT, B9D1, B9D2, BAALC, BABAM1, BABAM2, BACC1, BACE1, BACE2, BACH2, BAD, BAG1, BAG2, BAG3, BAG5, BAG6, BAHCC1, BAHD1, BAIAP2, BAIAP2-DT, BAIAP2L1,
BAIAP2L2, BAIAP3, BAK1, BAMBI, BANF1, BANP, BAP1, BARD1, BARHL1, BARHL2, BARX1, BARX1-DT, BARX2, BASP1, BASP1-AS1, BATF2, BATF3, BAX, BAZ1A, BAZ1A-AS1, BAZ1B, BAZ2A, BAZ2B, BBC3, BBIP1,
BBLN, BBOF1, BBOX1, BBS1, BBS10, BBS12, BBS2, BBS4, BBS9, BBX, BCAM, BCAN-AS2, BCAP29, BCAP31, BCAR1, BCAR3, BCAS3, BCAS4, BCAT1, BCAT2, BCCIP, BCDIN3D, BCDIN3D-AS1, BCKDHA, BCKDK,
BCL10, BCL11A, BCL2, BCL2L1, BCL2L11, BCL2L12, BCL2L13, BCL2L14, BCL2L2, BCL2L2-PABPN1, BCL3, BCL6, BCL7B, BCL7C, BCL9, BCL9L, BCLAF1, BCOR, BCORL1, BCR, BCRP2, BCRP3, BCRP8, BCS1L, BDH1,
BDKRB2, BDNF, BDNF-AS, BDP1, BEAN1, BECN1, BEGAIN, BEND3, BEND3P2, BEND4, BEND5, BEND6, BEND7, BEST1, BEST2, BET1, BET1L, BEX1, BEX2, BEX4, BFAR, BFSP1, BGLAP, BHLHA15, BHLHE23,
BHLHE40, BHLHE40-AS1, BHLHE41, BHMT2, BICC1, BICD1, BICD1-AS1, BICD2, BICDL1, BICDL2, BICRA, BICRA-AS2, BICRAL, BID, BIK, BIN1, BIN3, BIRC3, BIRC5, BIRC6, BIRC7, BIVM, BKGD, BLACAT1, BLCAP,
BLMH, BLOC1S3, BLOC1S4, BLOC1S5, BLOC1S5-TXNDC5, BLOC1S6, BLTP1, BLTP2, BLTP3A, BLTP3B, BLTP3B-DT, BLVRA, BLVRB, BLZF1, BMAL1, BMAL2, BMERB1, BMF, BMI1, BMP1, BMP2K, BMP2K-DT, BMP3, BMP4, BMP6,
BMP7, BMP8B, BMPER, BMPR1A, BMPR1B, BMPR2, BMS1, BMS1P4, BMS1P4-AGAP5, BNC1, BNC2, BNC2-AS1, BNIP1, BNIP2, BNIP3, BNIP3L, BOC, BOD1, BOD1L1, BOLA3, BOLA3-DT, BORA, BORCS5, BORCS8, BPGM,
BPHL, BPNT1, BPNT2, BPTF, BRAF, BRAP, BRAT1, BRCA1, BRCA2, BRCC3, BRD1, BRD10, BRD2, BRD3, BRD3OS, BRD4, BRD7, BRD8, BRF1, BRF2, BRI3, BRI3BP, BRINP2, BRINP3, BRINP3-DT,
BRIP1, BRIX1, BRK1, BRME1, BRMS1L, BROX, BRPF1, BRPF3, BRSK1, BRSK2, BRWD1, BRWD3, BSCL2, BSDC1, BSG, BSN, BSN-DT, BSND, BSPRY, BTAF1, BTBD1, BTBD10, BTBD16, BTBD19, BTBD2,
BTBD3, BTBD6, BTBD7, BTC, BTD, BTF3, BTF3L4, BTG2, BTG2-DT, BTG3-AS1, BTK, BTN2A1, BTN2A2, BTN2A3P, BTNL12P, BTNL9, BTRC, BUB1, BUB3, BUD13, BUD13-DT, BUD23, BUD31, BX072579.1, BX255925.1,
BX284668.6, BX323046.1, BX640514.1, BYSL, BZW1, BZW1-AS1, BZW2, C10orf113, C10orf143, C10orf53, C10orf67, C10orf67-AS1, C10orf88B, C10orf95-AS1, C11orf16, C11orf24, C11orf52, C11orf58, C11orf68, C11orf71, C11orf91, C11orf96, C12orf42, C12orf57, C12orf60,
C12orf75, C12orf76, C13orf46, C14orf119, C14orf132, C14orf93, C15orf61, C15orf62, C16orf46, C16orf82, C16orf86, C16orf89, C16orf90, C16orf95, C16orf95-DT, C17orf100, C17orf113, C17orf114, C17orf58, C17orf67, C17orf75, C18orf15, C18orf32, C18orf54, C19orf12,
C19orf25, C19orf38, C19orf44, C19orf47, C19orf48P, C19orf53, C19orf73, C19orf81, C1D, C1GALT1, C1GALT1C1, C1orf105, C1orf159, C1orf174, C1orf198, C1orf21, C1orf21-DT, C1orf210, C1orf216, C1orf220, C1orf226, C1orf35, C1orf50, C1orf52, C1orf53,
C1orf54, C1orf56, C1orf74, C1QB, C1QL1, C1QL2, C1QL3, C1QL4, C1QTNF1, C1QTNF12, C1QTNF6, C1QTNF8, C1QTNF9B, C1R, C1RL, C2, C20orf141, C20orf204, C20orf96, C21orf58, C21orf91, C22orf31, C22orf39, C22orf46P, C2CD2L,
C2CD3, C2CD4C, C2CD5, C2orf15, C2orf42, C2orf48, C2orf68, C2orf69, C2orf72, C2orf76, C2orf92, C3, C3AR1, C3orf38, C3orf80, C4orf33, C4orf36, C4orf46, C4orf51, C5AR1, C5orf22, C5orf24, C5orf34, C5orf47, C5orf52,
C5orf63, C6orf120, C6orf132, C6orf136, C6orf141, C6orf47, C6orf52, C6orf58, C6orf62, C6orf89, C7orf25, C7orf57, C8G, C8orf33, C8orf34, C8orf44, C8orf58, C8orf82, C8orf88, C9, C9orf152, C9orf163, C9orf40, C9orf43, C9orf50,
C9orf72, C9orf78, CA10, CA11, CA12, CA13, CA2, CA5B, CA5BP1, CA7, CA8, CAAP1, CAB39, CAB39L, CABIN1, CABLES1, CABLES2, CABP1, CABP1-DT, CABP5, CABP7-DT, CABYR, CACFD1, CACNA1A, CACNA1B-AS2,
CACNA1D, CACNA1E, CACNA1F, CACNA1G, CACNA1G-AS1, CACNA1H, CACNA2D1, CACNA2D3, CACNA2D4, CACNB1, CACNB2, CACNB3, CACNB4, CACNG2, CACNG4, CACNG5, CACNG6, CACNG8, CACTIN, CACTIN-AS1, CACUL1, CACYBP, CAD, CADM1, CADM2,
CADM4, CADPS2, CAGE1, CALB1, CALB2, CALCB, CALCOCO1, CALCOCO2, CALCR, CALD1, CALHM1, CALHM2, CALM1, CALM2, CALM3, CALML4, CALR, CALR3, CALU, CALY, CAMK1, CAMK1D, CAMK2A, CAMK2B, CAMK2D,
CAMK2N1, CAMK2N2, CAMK4, CAMKK1, CAMKK2, CAMKV, CAMLG, CAMP, CAMSAP1, CAMSAP2, CAMSAP3, CAMTA1, CAMTA1-AS3, CAMTA2, CAND1, CAND2, CANT1, CANX, CAP1, CAP1P2, CAP2, CAPG, CAPN1, CAPN1-AS1, CAPN10,
CAPN10-DT, CAPN12, CAPN13, CAPN2, CAPN5, CAPN7, CAPN8, CAPNS1, CAPRIN1, CAPRIN2, CAPS2, CAPZA1, CAPZA2, CAPZB, CARD10, CARD14, CARD19, CARD8, CARHSP1, CARHSP1-DT, CARM1, CARMIL1, CARMIL2, CARMIL3, CARNMT1,
CARNS1, CARS1, CARS2, CASC11, CASC2, CASC3, CASC9, CASK, CASKIN1, CASKIN2, CASP2, CASP3, CASP6, CASP7, CASP8, CASP8AP2, CASP9, CAST, CASTOR1, CASZ1, CAT, CATSPER1, CATSPER2P1, CATSPER4, CATSPERD,
CATSPERE, CATSPERG, CATSPERQ, CAV1, CAV2, CAV2-DT, CBARP, CBFA2T2, CBFA2T3, CBFB, CBL, CBLB, CBLL1, CBLL1-AS1, CBLN1, CBLN2, CBLN3, CBR1, CBR3, CBR3-AS1, CBX2, CBX3, CBX3P2, CBX4, CBX5,
CBX6, CBX7, CBX8, CC2D1A, CC2D1B, CC2D2A, CC2D2B, CCAR1, CCAR2, CCBE1, CCDC102A, CCDC102B, CCDC106, CCDC107, CCDC112, CCDC116, CCDC117, CCDC12, CCDC120, CCDC121, CCDC122, CCDC124, CCDC125, CCDC126, CCDC127,
CCDC134, CCDC136, CCDC137, CCDC137P1, CCDC138, CCDC14, CCDC140, CCDC142, CCDC144NL, CCDC146, CCDC148, CCDC15, CCDC150, CCDC157, CCDC159, CCDC163, CCDC169, CCDC169-SOHLH2, CCDC171, CCDC174, CCDC177, CCDC178, CCDC18, CCDC183, CCDC184,
CCDC186, CCDC187, CCDC190, CCDC191, CCDC197, CCDC200, CCDC22, CCDC24, CCDC28A, CCDC28B, CCDC3, CCDC30, CCDC33, CCDC34, CCDC38, CCDC40, CCDC42, CCDC43, CCDC47, CCDC50, CCDC51, CCDC57, CCDC59, CCDC6, CCDC61,
CCDC62, CCDC63, CCDC68, CCDC69, CCDC71, CCDC71L, CCDC74A, CCDC74B, CCDC74BP1, CCDC77, CCDC78, CCDC8, CCDC82, CCDC85A, CCDC85C, CCDC86, CCDC88A, CCDC88B, CCDC88C, CCDC88C-DT, CCDC89, CCDC9, CCDC90B, CCDC91, CCDC92,
CCDC92B, CCDC97, CCDC9B, CCER1, CCER2, CCHCR1, CCK, CCKBR, CCL1, CCL17, CCL2, CCL27, CCL3-AS1, CCL8, CCM2, CCM2L, CCN1, CCN3, CCN4, CCN5, CCNA1, CCNA2, CCNB1, CCNB2, CCND1,
CCND2, CCND3, CCNDBP1, CCNE1, CCNE2, CCNF, CCNG1, CCNG2, CCNH, CCNI, CCNI2, CCNJ, CCNJL, CCNK, CCNL1, CCNL2, CCNO, CCNO-DT, CCNT1, CCNT2, CCNY, CCNYL1, CCNYL2, CCNYL7, CCP110

Factor: EGR2 (early growth response 2)
